Organism: Homo sapiens
Source: HGNC gene groups

Members (8):
- BLOC1S1
- BLOC1S2
- BLOC1S3
- BLOC1S4
- BLOC1S5
- BLOC1S6
- DTNBP1 (dystrobrevin binding protein 1)
- SNAPIN (SNAP associated protein)

Gene group: Biogenesis of lysosomal organelles complex 1 subunits (BLOC1S)
BLOC-1 or biogenesis of lysosome-related organelles complex 1 is a ubiquitously expressed multisubunit protein complex. BLOC-1 is required for normal biogenesis of specialized organelles of the endosomal -lysosomal system, such as melanosomes and platelet dense granules. References: PMID:22203680.
Identifier: HGNC group 452
